Gene list: activin complex
Species: Homo sapiens
Database: Harmonizome dataset COMPARTMENTS Text-mining Protein Localization Evidence Scores
Description: A nonsteroidal regulator, composed of two covalently linked inhibin beta subunits, inhibin beta-A and inhibin beta-B (sometimes known as activin beta or activin/inhibin beta). There are three forms of activin complex, activin A, which is composed of 2 inhibin beta-A subunits, activin B, which is composed of 2 inhibin beta-B subunits, and activin AB, which is composed of an inhibin beta-A and an inhibin beta-B subunit. (Gene Ontology, GO_0048180)
Set type: cellular component
Association: protein-cellular component associations from automated text-mining of biomedical literature
Measurement: association by text-mining

Genes (109):
- INHA (inhibin subunit alpha)
- INHBA (inhibin subunit beta A)
- INHBB (inhibin subunit beta B)
- FST (follistatin)
- ACVR1B (activin A receptor type 1B)
- ACVR2A (activin A receptor type 2A)
- GREM1 (gremlin 1, DAN family BMP antagonist)
- ACVR1C (activin A receptor type 1C)
- FSHR (follicle stimulating hormone receptor)
- TGFB1 (transforming growth factor beta 1)
- FSD2 (fibronectin type III and SPRY domain containing 2)
- STC2 (stanniocalcin 2)
- GDF9 (growth differentiation factor 9)
- TNFAIP6 (TNF alpha induced protein 6)
- IGKV1D-42 (immunoglobulin kappa variable 1D-42 (non-functional))
- CSGALNACT1 (chondroitin sulfate N-acetylgalactosaminyltransferase 1)
- EIF5A2 (eukaryotic translation initiation factor 5A2)
- SLC15A2 (solute carrier family 15 member 2)
- FSD1 (fibronectin type III and SPRY domain containing 1)
- GNRHR (gonadotropin releasing hormone receptor)
- ACVR1 (activin A receptor type 1)
- FOXQ1 (forkhead box Q1)
- KCNN2 (potassium calcium-activated channel subfamily N member 2)
- SERPINB2 (serpin family B member 2)
- FOXL2 (forkhead box L2)
- CYTL1 (cytokine like 1)
- EGR4 (early growth response 4)
- ORM1 (orosomucoid 1)
- CCT2 (chaperonin containing TCP1 subunit 2)
- GNRH1 (gonadotropin releasing hormone 1)
- OMD (osteomodulin)
- SHBG (sex hormone binding globulin)
- EHF (ETS homologous factor)
- GDF11 (growth differentiation factor 11)
- BAMBI (BMP and activin membrane bound inhibitor)
- HES2 (hes family bHLH transcription factor 2)
- AMH (anti-Mullerian hormone)
- HAS2 (hyaluronan synthase 2)
- CCN1 (cellular communication network factor 1)
- LEFTY2 (left-right determination factor 2)
- FSTL3 (follistatin like 3)
- FSHB (follicle stimulating hormone subunit beta)
- ECI2 (enoyl-CoA delta isomerase 2)
- ST6GALNAC1 (ST6 N-acetylgalactosaminide alpha-2,6-sialyltransferase 1)
- ACVR2B (activin A receptor type 2B)
- SOX11 (SRY-box transcription factor 11)
- SIX5 (SIX homeobox 5)
- NBPF8 (NBPF member 8)
- BMPR1A (bone morphogenetic protein receptor type 1A)
- FHL1 (four and a half LIM domains 1)
- RGS5 (regulator of G protein signaling 5)
- TSKU (tsukushi, small leucine rich proteoglycan)
- BMP15 (bone morphogenetic protein 15)
- MYCN (MYCN proto-oncogene, bHLH transcription factor)
- OAS1 (2'-5'-oligoadenylate synthetase 1)
- EREG (epiregulin)
- CPD (carboxypeptidase D)
- GADD45G (growth arrest and DNA damage inducible gamma)
- DDX1 (DEAD-box helicase 1)
- SMC6 (structural maintenance of chromosomes 6)
- DKK1 (dickkopf Wnt signaling pathway inhibitor 1)
- GSTM3 (glutathione S-transferase mu 3)
- MGP (matrix Gla protein)
- IFITM2 (interferon induced transmembrane protein 2)
- DIO2 (iodothyronine deiodinase 2)
- BTG2 (BTG anti-proliferation factor 2)
- NPAS4 (neuronal PAS domain protein 4)
- NFKBIZ (NFKB inhibitor zeta)
- ALOX12 (arachidonate 12-lipoxygenase, 12S type)
- AKAP12 (A-kinase anchoring protein 12)
- ACD (ACD shelterin complex subunit and telomerase recruitment factor)
- BMP4 (bone morphogenetic protein 4)
- TGFA (transforming growth factor alpha)
- SMAD2 (SMAD family member 2)
- MSTN (myostatin)
- BDKRB1 (bradykinin receptor B1)
- IGFBP7 (insulin like growth factor binding protein 7)
- CXCL1 (C-X-C motif chemokine ligand 1)
- CCL7 (C-C motif chemokine ligand 7)
- PER3 (period circadian regulator 3)
- PAEP (progestagen associated endometrial protein)
- SMAD3 (SMAD family member 3)
- LHB (luteinizing hormone subunit beta)
- LRP8 (LDL receptor related protein 8)
- GADD45B (growth arrest and DNA damage inducible beta)
- DUSP6 (dual specificity phosphatase 6)
- LPIN1 (lipin 1)
- LEP (leptin)
- EN1 (engrailed homeobox 1)
- IL11 (interleukin 11)
- SNAI1 (snail family transcriptional repressor 1)
- TGFB2 (transforming growth factor beta 2)
- DLX5 (distal-less homeobox 5)
- HSD3B1 (hydroxy-delta-5-steroid dehydrogenase, 3 beta- and steroid delta-isomerase 1)
- LIFR (LIF receptor subunit alpha)
- BMPR1B (bone morphogenetic protein receptor type 1B)
- EIF5A (eukaryotic translation initiation factor 5A)
- BTC (betacellulin)
- DSC2 (desmocollin 2)
- OXT (oxytocin/neurophysin I prepropeptide)
- PCSK6 (proprotein convertase subtilisin/kexin type 6)
- NR4A1 (nuclear receptor subfamily 4 group A member 1)
- NBPF10 (NBPF member 10)
- ACTR2 (actin related protein 2)
- FKBP5 (FKBP prolyl isomerase 5)
- CLDN11 (claudin 11)
- CXCL10 (C-X-C motif chemokine ligand 10)
- TGFB3 (transforming growth factor beta 3)
- SOCS2 (suppressor of cytokine signaling 2)
